Organism: Rattus norvegicus
Source: Rat Genome Database disease ontology annotations
Evidence codes: ISO sequence orthology

Genes annotated directly (3):
- Slc6a20a (solute carrier family 6 member 20a): ISO from ClinVar PMID:25741868
- Slc6a19 (solute carrier family 6 member 19): ISO from ClinVar PMID:25741868
- Slc36a2 (solute carrier family 36 member 2): ISO from OMIM; ISO from ClinVar PMID:25741868

Disease: hyperglycinuria
Identifier: DOID:9008487
Synonyms: glycinuria with or without oxalate nephrolithiasis; glycinuria with or without oxalate urolithiasis; iminoglycinuria type II
Parent terms: is a urolithiasis; is a amino acid metabolic disorder
